kidney cancer
Homo sapiens, DISEASES (Jensen lab), knowledge channel; confidence from 1 to 5

A urinary system cancer that is located in the kidney.

Identifier: DOID:263
Synonyms: cancer of kidney; cancer of the kidney; kidney cancers; malignant neoplasm of kidney except pelvis; malignant tumour of kidney; renal cancer
Parent terms: is a urinary system cancer; is a Kidney Neoplasms
Child terms with annotated genes: nephroblastoma (12); childhood kidney cancer (2); renal carcinoma (2)

Genes annotated directly (2):
- SAA1 (serum amyloid A1): confidence 4, AmyCo
- SAA2 (serum amyloid A2): confidence 4, AmyCo

Genes annotated directly: confidence 5, MedlinePlus (10):
- AMER1 (APC membrane recruitment protein 1)
- CTNNB1 (catenin beta 1)
- DGCR8 (DGCR8 microprocessor complex subunit)
- DROSHA (drosha ribonuclease III)
- H19 (H19 imprinted maternally expressed transcript)
- IGF2 (insulin like growth factor 2)
- POU6F2 (POU class 6 homeobox 2)
- REST (RE1 silencing transcription factor)
- TP53 (tumor protein p53)
- WT1 (WT1 transcription factor)

Further genes annotated to more specific terms (4):
- BDNF (brain derived neurotrophic factor)
- PAX6 (paired box 6)
- SMARCA4 (SWI/SNF related BAF chromatin remodeling complex subunit ATPase 4)
- SMARCB1 (SWI/SNF related BAF chromatin remodeling complex subunit B1)
